Kinase: GRK3 (G protein-coupled receptor kinase 3)
Organism: Homo sapiens
Source: KEA3, prePPI library
Content: binding partners predicted by PrePPI

Interacting proteins (319):
ABL1, ACVR2A, AGTR1, AKT1, AKT3, ALK, ANKRD17, APC, APP, ARRB1, ARRB2, ATG16L1, ATM, AURKA, BBS1, BBS2, BCAS3, BCR, BDKRB2, BMPR1B, BMX, BRAF, BRWD1, BTK, BTRC,
CAMK1, CAMK2A, CAMKK1, CAMKK2, CAPN2, CAPRIN1, CBL, CCR4, CCR5, CDK1, CDK11B, CDK14, CDK2, CDK5R1, CDK9, CFAP43, CHEK1, COP1, COPB2, CORO1C, CREBBP, CSF1R, CSK, CSNK1A1, CSNK1D,
CSNK1E, CSNK2A1, CSNK2A2, CSNK2A3, CTNNB1, CXCR4, DAPK1, DAW1, DCAF1, DCAF12L1, DCAF12L2, DCAF13, DCAF7, DCAF8L2, DNAI2, DTL, EGFR, ELP2, EML4, EML5, EML6, EP300, EPHA3, EPHA4, EPHB2,
EPHB6, EZR, FBXW11, FBXW2, FBXW4, FBXW8, FER, FGFR1, FGR, FYN, GIT1, GIT2, GNA12, GNA13, GNA14, GNAI1, GNAI2, GNAI3, GNAO1, GNAQ, GNAS, GNAT1, GNAT2, GNAT3, GNB1,
GNB2, GNB3, GNB4, GNB5, GRB2, GRK2, GRK3, GRK4, GRK5, GRK6, GSK3A, GSK3B, H2AC11, H2AC4, H2AX, H2AZ2, H2BC1, H2BC14, H4C16, HCK, HDAC1, HDAC6, HGS, HNRNPK, HNRNPU,
HSP90AA1, HSP90AB1, HSPA4, HSPA8, HSPB1, IFT122, IGF1R, IKBKB, ILK, INSR, IRAK1, IRS2, ITGA4, ITK, JAK1, JAK2, JAK3, KALRN, KCNK6, KDR, KIT, KLC1, LATS1, LIG4, LIMK1,
LRRK1, LRRK2, LYN, LYST, MADD, MAP2K7, MAP3K1, MAP3K11, MAP3K2, MAP3K20, MAP3K3, MAP3K5, MAP3K7, MAP3K8, MAP4K1, MAPK1, MAPK10, MAPK14, MAPK3, MAPK6, MAPK8, MAPK8IP3, MAPKAPK5, MARK2, MAST3,
MATK, MKNK1, MSN, MXD3, MYC, NBAS, NBEA, NBEAL1, NBEAL2, NEDD1, NEK3, NF2, NSMAF, NTRK1, NUP43, NWD2, OPRM1, PAFAH1B1, PAK1, PAK2, PAK3, PAK4, PAN2, PCBP2, PCNA,
PDC, PDGFRB, PDPK1, PHIP, PHKG1, PHKG2, PIK3CA, PIK3CD, PIK3R1, PIK3R4, PKN1, PLK1, PLK3, PLS3, PPWD1, PRKAA1, PRKACA, PRKACB, PRKACG, PRKAR2A, PRKAR2B, PRKCA, PRKCB, PRKCD, PRKCE,
PRKCG, PRKCH, PRKCI, PRKCQ, PRKCZ, PRKD1, PRKX, PRP4K, PRPF4, PTK2, PTK2B, PTPN11, PWP1, RACK1, RAF1, RBBP4, RBBP7, RCOR3, RET, ROCK1, RPS6KA1, RPS6KA3, RPS6KB1, SCAP, SEH1L,
SKIC8, SLC25A5, SLC25A6, SMAD3, SNRK, SPTBN1, SRC, STAT1, STAT3, STK11, STK17A, STK24, STK25, STK3, STK4, STRAP, STRN4, SYK, TAF5, TAF5L, TAOK1, TAOK2, TAOK3, TBC1D31, TBL1X,
TBL1XR1, TBL1Y, TEC, TECPR2, TGFBR1, THOC3, TLE1, TNIK, TRIB3, TRIM71, TRIO, UTP18, VARS1, WDFY1, WDFY2, WDFY3, WDFY4, WDPCP, WDR1, WDR11, WDR12, WDR17, WDR19, WDR33, WDR35,
WDR37, WDR4, WDR47, WDR48, WDR5, WDR53, WDR54, WDR59, WDR62, WDR7, WDR70, WDR76, WDR97, WSB1, YWHAB, YWHAE, YWHAQ, YWHAZ, ZNF106
